GO term: mitochondrial RNA metabolic process
Species: Candida dubliniensis CD36
Database: Gene Ontology annotations
Description: The chemical reactions and pathways involving RNA transcribed from the mitochondrial genome and occurring in the mitochondrion.
Identifier: GO:0000959
Parent terms: is a RNA metabolic process
Child terms with annotated genes: mitochondrial RNA catabolic process (1); mitochondrial RNA processing (2); mitochondrial transcription (1); transcription initiation at mitochondrial promoter (1); mitochondrial tRNA processing (1)
Aspect: biological process
Evidence codes: IEA electronic annotation

Genes annotated directly (1):
- PET127 (Pet127p): acts upstream of or within, IEA

Further genes annotated to more specific terms (3):
- SUV3 (ATP-dependent RNA helicase)
- CD36_40920 (tRNA adenylyltransferase)
- RPO41 (DNA-directed RNA polymerase)
